# glyoxal metabolic process (GO:1903189)

Organism: Homo sapiens
Source: miEAA, GO Annotations indirect mature

microRNAs (12):
hsa-miR-4478, hsa-miR-135b-3p, hsa-miR-203a-3p, hsa-miR-26b-5p, hsa-miR-3674, hsa-miR-3929, hsa-miR-92a-3p, hsa-miR-92b-3p, hsa-miR-4438, hsa-miR-6806-5p, hsa-miR-5680, hsa-miR-222-3p
